Organism: Caenorhabditis elegans
Source: WormEnrichr library GO Cellular Component AutoRIF
Set type: genes linked to the term through PubMed papers that mention both

Genes (24):
- act-5 (Actin)
- ajm-1 (Apical junction molecule;Apical junction molecule ajm-1)
- alfa-1 (ALS/FTD Associated gene homolog)
- cct-5 (T-complex protein 1 subunit epsilon)
- cct-7 (T-complex protein 1 subunit eta)
- daf-25 (Dauer abnormal formation protein 25)
- dlg-1 (Disks large homolog 1)
- eps-8 (SAM domain-containing protein;SH3 domain-containing protein)
- erm-1 (Moesin/ezrin/radixin homolog 1)
- exc-4 (Chloride intracellular channel exc-4)
- gcy-8 (Receptor-type guanylate cyclase gcy-8)
- ger-1 (GDP-L-fucose synthase)
- hmp-1 (Alpha-catenin-like protein hmp-1;Vinculin)
- ifb-2 (Intermediate filament protein ifb-2)
- ifc-2 (IF rod domain-containing protein;Intermediate Filament, C;Intermediate filament protein ifc-2)
- ifo-1 (Intermediate Filament Organize)
- kcc-3 (Amino acid permease;Potassium/chloride cotransporter 3)
- let-413 (PDZ domain-containing protein;Protein Scribble homolog let-413)
- mep-1 (MOG interacting and ectopic P-granules protein 1)
- ptl-1 (Microtubule-associated protein)
- rab-5 (small monomeric GTPase)
- sos-1 (Son of sevenless homolog)
- wsp-1 (CRIB domain-containing protein)
- wts-1 (Serine/threonine-protein kinase WARTS homolog)

Gene list: microvillus (GO:0005902)
